iModulon: HutC iModulon
Species: Pseudomonas aeruginosa PAO1
Database: iModulonDB, dataset precise364
Regulator: HutC
Function: Histidine utilization
Category: Amino Acid and Nucleotide Biosynthesis
Overlap with the known regulon: precision 76%, recall 100%
Method: independent component analysis of an RNA expression compendium
Expression variance explained: 0.79%

Member genes:
- PA5089: hypothetical protein [Lipid transport and metabolism]
- PA5090: hypothetical protein [Intracellular trafficking, secretion, and vesicular transport]
- hutG (PA5091): N-formylglutamate amidohydrolase [Amino acid transport and metabolism]
- hutI (PA5092): imidazolonepropionase [Secondary metabolites biosynthesis, transport, and catabolism]
- PA5093: histidine/phenylalanine ammonia-lyase [Amino acid transport and metabolism]
- PA5094: ABC transporter ATP-binding protein [Amino acid transport and metabolism]
- PA5095: ABC transporter permease [Amino acid transport and metabolism]
- PA5096: ABC transporter [Amino acid transport and metabolism]
- PA5097: amino acid permease [Amino acid transport and metabolism]
- hutH (PA5098): histidine ammonia-lyase [Amino acid transport and metabolism]
- PA5099: transporter [Intracellular trafficking, secretion, and vesicular transport]
- hutU (PA5100): urocanate hydratase [Amino acid transport and metabolism]
- PA5104: hypothetical protein [Function unknown]
- hutC (PA5105): histidine utilization repressor HutC [Transcription]
- PA5106: N-formimino-L-glutamate deiminase [Nucleotide transport and metabolism]
- PA5180: hypothetical protein [Energy production and conversion]
- PA5181: oxidoreductase [Energy production and conversion]
